Burkholderia mallei ATCC 23344: curated Gene Ontology annotations
Source: UniProt-GOA
Evidence codes: IDA direct assay; ISS sequence or structural similarity

D-glycero-beta-D-manno-heptose 1,7-bisphosphate 7-phosphatase activity (molecular function, GO:0034200)
- gmhB (D-glycero-alpha-D-manno-heptose-1,7-bisphosphate 7-phosphatase): enables, ISS

L-tryptophan 2,3-dioxygenase activity (molecular function, GO:0004833)
- kynA (Tryptophan 2,3-dioxygenase): enables, ISS

NAD binding (molecular function, GO:0051287)
- fabV (Enoyl-[acyl-carrier-protein] reductase [NADH]): enables, IDA PMID:20055482

arylformamidase activity (molecular function, GO:0004061)
- kynB (Kynurenine formamidase): enables, ISS

enoyl-[acyl-carrier-protein] reductase (NADH) activity (molecular function, GO:0004318)
- fabV: enables, IDA PMID:20055482

heme binding (molecular function, GO:0020037)
- kynA: enables, ISS

magnesium ion binding (molecular function, GO:0000287)
- gmhB: enables, ISS

protein homodimerization activity (molecular function, GO:0042803)
- hemF (Oxygen-dependent coproporphyrinogen-III oxidase): enables, ISS

trans-2-enoyl-CoA reductase (NADH) activity (molecular function, GO:0050343)
- fabV: enables, IDA PMID:20055482

transaldolase activity (molecular function, GO:0004801)
- tal (Transaldolase): enables, ISS

zinc ion binding (molecular function, GO:0008270)
- gmhB: enables, ISS

cell outer membrane (cellular component, GO:0009279)
- bpaC (Autotransporter adhesin BpaC): located in, ISS

cell surface (cellular component, GO:0009986)
- bpaC: located in, ISS

L-tryptophan catabolic process (biological process, GO:0006569)
- kynA: involved in, ISS
- kynB: involved in, ISS

fatty acid biosynthetic process (biological process, GO:0006633)
- fabV: involved in, IDA PMID:20055482
